GO term: DNA/DNA annealing activity
Species: Candida parapsilosis CDC317
Database: Gene Ontology annotations
Description: An activity that facilitates the formation of a complementary double-stranded DNA molecule.
Identifier: GO:1990814
Synonyms: DNA reannealing activity
Parent terms: is a single-stranded DNA binding; is a catalytic activity, acting on DNA; is a annealing activity
Aspect: molecular function
Evidence codes: IEA electronic annotation

Genes annotated directly (4):
- PIF1 (DNA helicase): enables, IEA
- SMC2 (condensin subunit): contributes to, IEA
- SMC4 (condensin subunit): contributes to, IEA
- YCG1 (condensin subunit): contributes to, IEA
